Broad Thumbs
Homo sapiens, Harmonizome dataset DisGeNET Gene-Phenotype Associations

Link: https://www.disgenet.org/browser/0/1/0/C0426891
Set type: phenotype
Association: gene-phenotype associations curated from genetic association studies
Measurement: genetic association by data aggregation from genome-wide association and other genetic association studies

Genes (67):
DACT1, GATA4, GPC3, EXOSC2, XYLT1, SUMF1, CBL, BPTF, EHMT1, TRIP12, SNIP1, EZH2, RBM8A, SELENON, NOG, DVL1, MED12, TWIST1, FLNA, SUZ12, SMOC1, NSD1, GPC4, PRKD1, NXN,
CREBBP, GLI3, ACAN, RAB23, GJA8, EP300, ASXL3, ROR2, INPPL1, BMP2, SRCAP, LIG4, ACTL6A, USP9X, SMO, NSUN2, TRPS1, BMPR1A, ADNP, GDF5, TBX5, KCNH1, COL2A1, FGFR3, FGFR2,
OTUD6B, MEGF8, WNT5A, PTEN, SALL1, RLIM, FGF9, MEIS2, DVL3, PSMD12, GJA5, PACS1, EED, FGFR1, G6PC3, FLNB, SATB2
